white fat cell differentiation (GO:0050872)
Rattus norvegicus, miEAA, GO Annotations indirect mature

microRNAs (9):
rno-miR-27a-5p rno-miR-200a-3p rno-miR-140-5p rno-miR-182 rno-miR-34a-5p rno-miR-93-5p rno-miR-138-5p rno-miR-9a-5p rno-miR-34a-3p
